Organism: Homo sapiens
Source: Rat Genome Database disease ontology annotations
Evidence codes: EXP inferred from experiment; IAGP association of genotype and phenotype; ISO sequence orthology

Genes annotated directly (18):
- CYP11B2 (cytochrome P450 family 11 subfamily B member 2): IAGP from ClinVar PMID:12788848
- AVP (arginine vasopressin): EXP from CTD PMID:2554359; ISO PMID:17393298
- CFTR (CF transmembrane conductance regulator): IAGP from ClinVar PMID:1284541
- TSC1 (TSC complex subunit 1): IAGP from ClinVar PMID:25741868
- PCSK1N (proprotein convertase subtilisin/kexin type 1 inhibitor): ISO PMID:17412804
- P2RY2 (purinergic receptor P2Y2): ISO PMID:15687250
- PDIA3 (protein disulfide isomerase family A member 3): ISO PMID:17412804
- YWHAZ (tyrosine 3-monooxygenase/tryptophan 5-monooxygenase activation protein zeta): ISO PMID:17927670
- HAP1 (huntingtin associated protein 1): ISO PMID:11971876
- NOS1 (nitric oxide synthase 1): ISO PMID:16052497
- PCSK1 (proprotein convertase subtilisin/kexin type 1): ISO PMID:12411741
- CYP21A2 (cytochrome P450 family 21 subfamily A member 2): IAGP from ClinVar PMID:25741868
- ATP6V0A4 (ATPase H+ transporting V0 subunit a4): IAGP from ClinVar PMID:12414817
- NPY1R (neuropeptide Y receptor Y1): ISO PMID:16728491
- DMD (dystrophin): ISO PMID:9858364
- OXT (oxytocin/neurophysin I prepropeptide): ISO PMID:17393298
- CACNA1A (calcium voltage-gated channel subunit alpha1 A): IAGP from ClinVar PMID:25741868
- IVD (isovaleryl-CoA dehydrogenase): IAGP from ClinVar PMID:25741868

Disease: Dehydration
The condition that results from excessive loss of water from a living organism.
Identifier: DOID:9007993
Synonyms: Water Stress
Parent terms: is a Water-Electrolyte Imbalance; is a Pathologic Processes
